PFOCR Pathway Figure Associations 2023
Organism: Homo sapiens
Source: Harmonizome

## PMC3115327__F3
Scheme of the signal transduction pathway in response to DNA damage (Pathway Figure Optical Character Recognition, )
Genes: ATM, ATRIP, GADD45A, RAD1

## PMC2291295__F2
Keratinocyte Apoptosis in Epidermal Development and Disease (Pathway Figure Optical Character Recognition, )
Genes: BAD, EGF, EGFR, HGF, NGF

## PMC2711664__F1
Signal transduction mechanisms implicated in leptin action (Pathway Figure Optical Character Recognition, )
Genes: JAK2, MTOR, STAT3

## PMC2921612__F1
Molecular Diagnosis and Therapy of Kidney Cancer (Pathway Figure Optical Character Recognition, )
Genes: EGFR, MTOR, TGFA, VHL

## PMC3012182__F1
TRPM channels in insulin secretion (Pathway Figure Optical Character Recognition, )
Genes: TRPM2, TRPM3, TRPM4, TRPM5

## PMC1287678__F9
Putative signaling pathway of the evolutionarily conserved Toll/NFKB pathway utilizing the E (Pathway Figure Optical Character Recognition, )
Genes: ECSIT, IRAK4, LBP, TOLLIP, TRAF6

## PMC2413330__F3
Working hypothesis on the mechanism by which plasminogen activator inhibitor-1 (PAI-1) causes hepatic steatosis (Pathway Figure Optical Character Recognition, )
Genes: HGF, MTTP, TNF

## PMC2790850__F2
Aberrant Myc expression causes mammary cancer (Pathway Figure Optical Character Recognition, )
Genes: BRCA1, ERBB2, MYC, USP28

## PMC2889604__F7
The regulation of neuronal migration and neurite outgrowth by the MRTF/Srf pathway (Pathway Figure Optical Character Recognition, )
Genes: CDK5, PAK1, SRF

## PMC2492871__F6
Networks top-ranked by Ingenuity Pathway analysis after knockdown of LSR2 (A-B) (Pathway Figure Optical Character Recognition, )
Genes: ADAM19, AR, FLNA, SERPINE2, SPINK1

## PMC3234494__F3
Cytosolic RNA sensors (Pathway Figure Optical Character Recognition, )
Genes: IRF3, IRF7, NOD2

## PMC2905744__F3
Novel targets for the treatment and palliation of gastrointestinal neuroendocrine tumors (Pathway Figure Optical Character Recognition, )
Genes: BAD, MTOR, PTEN

## PMC2634968__F2
Identification of Potential Pathway Mediation Targets in Toll-like Receptor Signaling. (Pathway Figure Optical Character Recognition, )
Genes: IRF3, IRF7, TLR2

## PMC3188749__F3
Simplified schematic presentation of the transcriptional hierarchy of essential factors and signaling pathways during endocrine specification of the pancreatic endoderm (Pathway Figure Optical Character Recognition, )
Genes: NKX6-1, PAX4, PDX1, PROX1

## PMC2766677__F7
Proposed scheme of the signaling pathway leading to immature dendritic cell chemotaxis upon exposure to M-tropic gp120 (Pathway Figure Optical Character Recognition, )
Genes: CCR5, CD4, LSP1

## PMC2933224__F4
Gradient Descent Optimization in Gene Regulatory Pathways (Pathway Figure Optical Character Recognition, )
Genes: GATA3, STAT3, STAT6

## PMC1592599__F1
TNFA signaling pathway leading to apoptosis or proliferation of the cells (Pathway Figure Optical Character Recognition, )
Genes: FADD, TNF, TRADD, TRAF2

## PMC2707344__F4
Metabolic implication of leaf mitochondria during water stress (Pathway Figure Optical Character Recognition, )
Genes: ATM, C5, C6, MAL

## PMC2075035__F4
Scheme of the LNB/GNB pathway in B (Pathway Figure Optical Character Recognition, )
Genes: GAL, GALE, GALT

## PMC2715236__F6
Model for the role of FANCM in the DNA damage response (Pathway Figure Optical Character Recognition, )
Genes: FAAP24, FANCD2, FANCM

## PMC2427358__F8
Summary of GRTH impact in apoptotic pathways in germ cells (Pathway Figure Optical Character Recognition, )
Genes: BAD, BID, FADD, TNF, TRADD, TRAF2

## PMC3187864__F6
Axon viability depends on coordinated endocytic trafficking and signaling (Pathway Figure Optical Character Recognition, )
Genes: KIF3A, NGF, RILP, VPS29, VPS35

## PMC3155407__F1
Murine model of the multiple actions to suppress immune surveillance of exosomes released from neoplastic cells (Pathway Figure Optical Character Recognition, )
Genes: CD14, CD4, FOXP3, JAK3

## PMC2601664__F1
Membrane-initiated Estrogen Signaling in Hypothalamic Neurons. (Pathway Figure Optical Character Recognition, )
Genes: EGF, EGFR, SRC

## PMC3131053__F1
Differential involvement of IKKB/NFKB signaling in neurons of the hypothalamic arcuate nucleus in the pathogenesis of obesity and hypertension (Pathway Figure Optical Character Recognition, )
Genes: AGRP, NPY, POMC

## PMC3176054__F5
Proposed model of early pathologic events occurring in the lacrimal glands of C57BL/6.NOD-Aec1Aec2 male mice defined by changes in gene expression (Pathway Figure Optical Character Recognition, )
Genes: DSG2, DSP, JUP, SRC

## PMC2268988__F3
Life and death decisions by the E2F transcription factors (Pathway Figure Optical Character Recognition, )
Genes: APAF1, BAD, BAX, MDM2, SIRT1, TOPBP1

## PMC3166203__F13
Redoxosome formation in IL-1 signaling (Pathway Figure Optical Character Recognition, )
Genes: IRAK1, MYD88, RAC1, SOD1, TRAF6

## PMC3216974__F7
S6K1 and 4E-BP1 Are Independent Regulated and Control Cellular Growth in Bladder Cancer (Pathway Figure Optical Character Recognition, )
Genes: PDK1, PIR, PTEN, RHEB, TSC1, TSC2

## PMC2889494__F3
Protein components of the pheromone response network constructed by the PCST approach (Pathway Figure Optical Character Recognition, )
Genes: ACE2, ARAP1, CCR4, ORC6, SWI5, TF

